# positive regulation of acrosomal vesicle exocytosis (GO:2000368)

Organism: Homo sapiens
Source: miEAA, GO Annotations indirect mature

microRNAs (2):
hsa-miR-16-5p, hsa-miR-7-5p
